PMC4726916-mmc3.xlsx-table Of 134 Up 77 down-Supplemental Data File 2
Homo sapiens, Enrichr library Rummagene signatures

Study: PMC4726916
Set type: gene sets mined from supplementary tables of open-access papers
Resource: https://rummagene.com/

Labelled up (202):
MX1, LYRM1, MRC2, CT45A2, CT45A10, DDIT4, AHSA1, PLCB1, MICALL2, CT45A9, IFITM3, RXFP1, TMEM273, PRICKLE1, HOXB4, HOXB5, CCL1, HLA-DRB4, CPA3, FGFRL1, HLA-DRB1, CT45A1, FAM174B, SPRY2, ADAMTS14,
S100A16, PER1, HLA-DRB3, LMNA, CNN2, TNFSF9, PCOLCE2, KRT17, GRK3, GGTA1, CT45A5, IL2RA, KCNMB4, PMCH, MDFIC, AHCY, KRT14, PLXNC1, LOXL3, GFUS, TRPS1, SH3PXD2A, FAM110A, PDE4B, BAMBI,
MS4A3, HBG1, RAB43, SCARA3, ECM1, NFIX, HLA-DMB, IGSF10, IL10RA, FAM47E, DOCK10, CSGALNACT1, CEP70, HOXB3, H2AC19, GTSF1, DPYSL2, PMCHL2, FOXC1, NDRG2, LCT, FAM47E-STBD1, LTC4S, TNFRSF10C, CD24,
VSTM4, AGXT, RPH3AL, H2AC18, AK2, FAH, ST3GAL4, TNFRSF10A, NRGN, GAS2, HBG2, TNFRSF10B, AK4, VPREB1, DSC2, BLVRA, GNG2, BACE2, LPGAT1, PRKD3, CD48, CT45A8, PMCHL1, STIP1, CT45A7,
TENT4A, DPP4, IRX3, SNURF, MYL9, EZR, SELL, HLA-DQA1, IL3RA, JUP, PARD6A, CIBAR1, RTL5, CD96, MAGED1, HLA-DOA, LRRC8C, PPP1R3B, KLF7, ACOT4, EPX, ELANE, AIF1L, WDR86, CST7,
COCH, SH3RF1, HLA-DQA2, RASGRP3, SNAP47, HLA-DRB5, COL4A5, CCL5, GNG11, KCNA3, SNRPN, SV2B, AK4P3, APOC1, PRDM16, CLU, TNFRSF18, HOXB6, CT45A6, SETBP1, INF2, MKRN3, GIMAP7, BIK, TESC,
TNFRSF10D, ORAI1, MAP1A, MMP15, RGS10, S100A1, NT5DC3, FNIP1, AQP1, SACK1A, PTP4A3, FOXO1, PBX3, CLIC3, DAPL1, MX2, MDFI, COX7A1, FCGRT, RUNX3, CTSG, PTGDS, ADGRB1, TASL, CD99,
SORL1, KRT18, IFI44L, IFITM2, XAF1, EPCAM, SH2D1A, PRTN3, SPINT1, RCAN3, SPNS3, ACP5, SEMA5A, CT45A3, CCNA1, CACNB4, TNFRSF4, ZEB2, AKT3, HLA-DRA, XPA, IGFBP2, PLPPR3, HDGFL3, USP54,
HOXB2, GGT5
